Organism: Homo sapiens
Source: Enrichr library Elsevier Pathway Collection
Set type: genes taking part in a curated pathway
Resource: http://www.transgene.ru/disease-pathways/

Genes (12):
- FOXO3 (forkhead box O3)
- IRS1 (insulin receptor substrate 1)
- IGF1 (insulin like growth factor 1)
- KITLG (KIT ligand)
- KIT (KIT proto-oncogene, receptor tyrosine kinase)
- CDKN1B (cyclin dependent kinase inhibitor 1B)
- FSHR (follicle stimulating hormone receptor)
- PDPK1 (3-phosphoinositide dependent protein kinase 1)
- IGF2 (insulin like growth factor 2)
- IGF1R (insulin like growth factor 1 receptor)
- AKT1 (AKT serine/threonine kinase 1)
- PTEN (phosphatase and tensin homolog)

Gene list: FOXO3 and PTEN Inactivation in Premature Ovarian Failure (Mouse Model)
